# T cell, Skin, Melanoma

Organism: Homo sapiens
Source: CellMarker 2.0
Tissue: Skin
Condition: Melanoma

Marker genes (18):
- CD2 (CD2 molecule): experiment (PMID 33424867)
- CD3: experiment (PMID 30054281, 31948941, 34389849)
- CD3D (CD3 delta subunit of T-cell receptor complex): experiment (PMID 30595452, 31801909)
- CD3E (CD3 epsilon subunit of T-cell receptor complex): experiment (PMID 31801909)
- CD3G (CD3 gamma subunit of T-cell receptor complex): experiment (PMID 30595452, 31801909)
- CD4 (CD4 molecule): experiment (PMID 30595452, 35377314)
- CD69 (CD69 molecule): experiment (PMID 31413911)
- CD8A (CD8 subunit alpha): reported as CD8; experiment (PMID 30054281, 30595452)
- CD8B (CD8 subunit beta): experiment (PMID 30595452)
- CTLA4 (cytotoxic T-lymphocyte associated protein 4): reported as CTLA-4; review (PMID 33601414)
- ENTPD1 (ectonucleoside triphosphate diphosphohydrolase 1): experiment (PMID 30595452)
- HAVCR2 (hepatitis A virus cellular receptor 2): review (PMID 33601414)
- IL2RA (interleukin 2 receptor subunit alpha): reported as CD25; experiment (PMID 31413911, 35377314)
- IL7R (interleukin 7 receptor): reported as CD127; experiment (PMID 35377314)
- ITGAE (integrin subunit alpha E): experiment (PMID 30595452)
- KLRG1 (killer cell lectin like receptor G1): experiment (PMID 30595452)
- PDCD1 (programmed cell death 1): reported as PD-1; review (PMID 33601414)
- TIGIT (T cell immunoreceptor with Ig and ITIM domains): review (PMID 33601414)

Cell Ontology: CL:0000084
Papers: Anti-CTLA-4 Immunotherapy Does Not Deplete FOXP3 + Regulatory T Cells (Tregs) in Human Cancers. Clinical cancer research : an official journal of the American Association for 2019 (PMID 30054281) | Dysfunctional CD8 T Cells Form a Proliferative, Dynamically Regulated Compartment within Human Melanoma. Cell 2019 (PMID 30595452) | The features of circulating and tumor-infiltrating γδ T cells in melanoma patients display critical perturbations with prognostic impact on clinical outcome. Oncoimmunology 2019 (PMID 31413911) | Discovery of specialized NK cell populations infiltrating human melanoma metastases. JCI insight 2019 (PMID 31801909) | Linking transcriptomic and imaging data defines features of a favorable tumor immune microenvironment (TIME) and identifies a combination biomarker for primary melanoma. Cancer research 2020 (PMID 31948941) | Integrated Analysis of the ETS Family in Melanoma Reveals a Regulatory Role of ETV7 in the Immune Microenvironment. Frontiers in immunology 2021 (PMID 33424867) | The current landscape of single-cell transcriptomics for cancer immunotherapy. The Journal of experimental medicine 2021 (PMID 33601414) | Targeting early stages of cardiotoxicity from anti-PD1 immune checkpoint inhibitor therapy. European heart journal 2021 (PMID 34389849)
